Gene set: Neuralgic amyotrophy ORPHA:2901
Species: Homo sapiens
Database: Enrichr library Orphanet Augmented 2021
Set type: genes associated with a disease
Resource: http://www.orphadata.org/

Genes (101):
ABHD16B AKT1 AP2A1 ARFGAP1 ARHGDIA ARHGEF1 ARHGEF18 ATP13A1 ATXN2L ATXN7L3 AXIN1 BAG6 BCL9L BTBD2 CABIN1 CAPN15 CCAR2 CENPB CEP131 CIC CORO1B CPSF1 CSK CSNK1G2 DCAF15
DNM2 EDC4 EEF2 EML3 ERF FAAP100 FBRS FBXL19 FLNA FZR1 GAK GATAD2A GIT1 GLI4 GMEB2 GNB2 GRK2 HNRNPUL1 INO80E INPPL1 INTS1 LASP1 LMF2 LRRC45 MED15
MED25 MOGS MYH9 MYO9B NACC1 NDOR1 NELFB OGFR PCNX3 PGAP6 PHRF1 PITPNM1 PKN1 PLEC PNPLA6 PPP1R12C PPP1R9B PPP6R1 PRKCSH PRR12 RAB35 RALY RANBP3 RAPGEF1 RAVER1
REXO1 RNF31 RPS6KA4 SART1 SBF1 SBNO2 SCAF1 SCRIB SEPTIN9 SF3A2 SH3BP1 SLC38A10 SLC75A1 STRN4 SYMPK TEKTIP1 TELO2 TMEM259 TP53I13 TTYH3 U2AF2 UPF1 ZC3H3 ZNF598 ZNF628
ZNF865
